Organism: Homo sapiens
Source: miEAA, GO Annotations indirect mature

microRNAs (71):
hsa-miR-18a-3p hsa-miR-153-3p hsa-miR-4747-5p hsa-miR-34a-3p hsa-miR-4271 hsa-miR-6783-5p hsa-miR-6886-3p hsa-miR-185-5p hsa-miR-6752-3p hsa-miR-7113-3p hsa-miR-6891-3p hsa-miR-574-5p hsa-miR-6072 hsa-miR-15b-5p hsa-miR-4725-3p hsa-miR-4296 hsa-miR-374a-5p hsa-miR-26a-5p hsa-miR-32-5p hsa-miR-16-5p hsa-miR-92a-3p hsa-miR-6083 hsa-miR-4533 hsa-miR-6780b-5p hsa-miR-19a-3p
hsa-miR-218-5p hsa-miR-19b-3p hsa-miR-335-5p hsa-miR-4433b-3p hsa-miR-6734-3p hsa-miR-196b-5p hsa-miR-4747-3p hsa-miR-34c-5p hsa-miR-330-5p hsa-miR-423-5p hsa-miR-744-5p hsa-miR-6867-5p hsa-miR-92b-3p hsa-miR-190a-3p hsa-miR-3911 hsa-miR-34b-3p hsa-miR-22-3p hsa-miR-5011-5p hsa-miR-25-3p hsa-miR-147a hsa-miR-1-3p hsa-miR-938 hsa-miR-331-3p hsa-let-7c-5p hsa-miR-644a
hsa-miR-4265 hsa-miR-21-5p hsa-miR-488-5p hsa-miR-106b-5p hsa-miR-365a-3p hsa-miR-133a-3p hsa-miR-17-5p hsa-miR-452-3p hsa-miR-26b-5p hsa-miR-195-5p hsa-miR-6806-5p hsa-miR-122-5p hsa-miR-4290 hsa-miR-7106-3p hsa-miR-7845-5p hsa-miR-1277-5p hsa-miR-15a-5p hsa-miR-5196-5p hsa-miR-642a-5p hsa-miR-7-5p hsa-miR-4322

microRNA set: cellular response to epinephrine stimulus (GO:0071872)
